PMC6995218-12864 2020 6525 MOESM5 ESM.xlsx-Acute Phase Response 24 AR-DEGs-Symbol AR
Homo sapiens, Enrichr library Rummagene transcription factors

Study: PMC6995218
Set type: gene sets mined from supplementary tables of open-access papers
Resource: https://rummagene.com/

Genes (24):
- AHSG (alpha 2-HS glycoprotein)
- ALB (albumin)
- AMBP (alpha-1-microglobulin/bikunin precursor)
- C1S (complement C1s)
- C3 (complement C3)
- F2 (coagulation factor II, thrombin)
- FGA (fibrinogen alpha chain)
- HMOX1 (heme oxygenase 1)
- HMOX2 (heme oxygenase 2)
- HRAS (HRas proto-oncogene, GTPase)
- IL1R1 (interleukin 1 receptor type 1)
- IL1RAP (interleukin 1 receptor accessory protein)
- IL6ST (interleukin 6 cytokine family signal transducer)
- ITIH3 (inter-alpha-trypsin inhibitor heavy chain 3)
- JUN (Jun proto-oncogene, AP-1 transcription factor subunit)
- MAP2K2 (mitogen-activated protein kinase kinase 2)
- MAP2K3 (mitogen-activated protein kinase kinase 3)
- MAPK9 (mitogen-activated protein kinase 9)
- MBL2 (mannose binding lectin 2)
- MTOR (mechanistic target of rapamycin kinase)
- NR3C1 (nuclear receptor subfamily 3 group C member 1)
- PLG (plasminogen)
- SOD2 (superoxide dismutase 2)
- VWF (von Willebrand factor)
